Set: MP_ABSENT_TEMPORAL_BONE_SQUAMOUS_PART
Species: Mus musculus
Database: MSigDB 2026.2.Mm, Mammalian Phenotype Ontology
Description: absence of the anterosuperior portion of the temporal bone that is thin, scale-like, and translucent and forms part of the lateral wall of the cranial vault
Exact source: MP:0004899

Members (5):
Chrd Mn1 Prrx1 Pou3f3 Ednra
